Regulator (lncRNA or gene): LINC0086 (small integral membrane protein 10 like 2A)
Species: Homo sapiens
Database: LncTarD

Negatively regulated targets (1):
- MIR214 (microRNA 214): Nasopharynx carcinoma, sponge, tumor-suppressive function(+); PMID 28245169
